Organism: Mus musculus
Source: miRecords validated targets

Validated targets (1):
- Srsf1 (serine and arginine-rich splicing factor 1): PMID 20923760

microRNA: mmu-mir-505
